Organism: Homo sapiens
Source: ChEA3 tissue library, upper GI
Content: genes co-expressed with the factor in samples of this tissue

Co-expressed genes (300):
RP3-384D21.2, GAL3ST3, LHX2, CKS1BP7, RP11-220D10.1, CTD-2312P21.1, AC005014.5, PHF21B, HTR1DP1, RP11-231N9.1, TRAPPC14, TLX3, SV2B, HMGB1P31, CTLA4, PAQR9, SUGT1P2, RP11-415K20.1, MAGI2, RPS15AP5, RPL30P2, PLN, RP11-715J22.1, TMEM26, SCX,
ARL9, SH2D3C, RP11-318A15.7, RAE1, ZNF343, RP11-5P22.1, SPDYE19P, RLIMP1, DIXDC1, SEPTIN3, MYO16, MLYCD, LRRC9, RP11-568J23.1, HDAC9, AASDHPPT, RP11-55K22.2, SLC30A10, DNAJB1P1, CHRNA5, LARS2, RP11-40B20.1, TRADD, RP11-255B23.1, BEND5,
UCP3, RP11-255M6.1, RNF34, MRGPRX2, BRDT, XKR7, RP11-240B13.2, SGK2, RP11-71H17.1, SUMO1P1, MRGPRX1, MEMO1P3, SGO1P2, LGI3, OGDHL, HOMEZ, BIN1, RP11-758I14.3, CT62, TNFSF11, PON1, NYAP1, TDRKH, AMIGO1, FASLG,
TRIM60P16, PRORP, DLX2, CCZ1, ADAM29, EFCAB13, PDCL3P6, TMEM178B, RP11-1109M24.7, NOX3, KRT18P36, FAM216B, HAL, CLEC2L, ADAM7, RP11-15E18.5, PPCDC, CELF3, RPL10L, RPL5P27, LATS1, CLIC6, SGCG, RP11-759F5.1, PAX3,
RP11-435F17.1, ZNF816-ZNF321P, RP11-1109M24.14, PHF23, FAM43A, BMS1P13, GUSBP1, RPL23AP77, TMEM198, RP11-163G10.4, SLC6A17, PRAMEF17, RP11-531F16.3, PACSIN1, PDCD7, KLF12, MPPED2, P2RX6, NISCH, AIFM2, ACADSB, PCDHB19P, CTRL, DTX1, AL513412.1,
POTEE, MARCHF5, LSS, AC140076.1, CAMK2G, GCNA, RP11-350O14.18, ZNF682, KCNH1, TPRKB, EEF1GP2, RPS4XP14, AC019097.7, CHUK, ABI1, KIAA0408, POLR2M, MYH1, AC009133.22, L3MBTL3, LRRC70, C2orf80, RP11-94D20.1, C5orf22, FBP1,
UBAP1, RPS15AP10, RP11-314A20.1, STIMATE-MUSTN1, CNTROB, TMEM126B, RNF13, USP2, AC013470.6, ELAVL2, RPL31P52, CTD-2331H12.8, P2RX3, RP11-697H10.1, SETP12, THAP2, NSG2, SLX9, CALM1P1, SUPT7L, RP11-465B22.3, CD70, CAND1, F2RL2, NEIL2,
ZNF565, REEP6, CBLN3, PHETA2, GRIA2, PRKXP1, TGIF1, NDUFA5P11, ACVR2B, RP13-492C18.2, STK39, SIRPB2, DCAF5, PDCD11, GLP1R, ADGRA3, SMAGP, FAM8A1, AKAP6, ANKRD33B, KRI1, POLDIP3, PARL, PFN2, RPS7P11,
RPSAP54, RP11-457M11.6, ELAC1, RP11-465I4.3, RP11-558O12.1, RP1-146I3.1, BTF3L4, VMA22, ABCC4, MYEF2, ZRANB3, KIFBP, RP11-203I2.2, HMX2, RP11-124G5.1, GTF2E1, SLC26A2, WDR88, SLC46A3, ALDH1L2, MYD88, RP11-927P21.5, IL1RAPL1, RP11-345K20.2, PDCD2L,
RYBP, RP11-1060J15.3, TTC33, RSL24D1, RP11-566K19.12, GOLGA6L5P, NOTCH2P1, LMNTD1, CTD-2554C21.2, OR11A1, GPBP1, HABP4, SAMD5, RAMACL, RP11-468E2.1, YRDC, GAR1, PPID, RP11-162G10.1, TBX4, TCERG1L, ARMH4, RIMS3, MYNN, CA11,
ARHGAP21, AXIN1, BMERB1, SCRT1, MISFA, PKNOX1, ASCL1, KCTD17, FOXI3, SCAF8, MTND6P19, UBBP1, MARK1, MEN1, ASXL3, SYCP2, H3P12, PTPN4, RP11-111H13.1, RBM12, ASRGL1, PYCR1, KMT5C, TLCD3B, RMI1,
CTD-2542C24.2, PLCD3, CDH6, LGI2, ZNF98, MAK16, USH1C, EXD3, HORMAD1, TRAF5, SMCO1, RP11-85G20.1, FRY, RPS6KA1, RIMS2, TTI1, RPS4XP18, RP11-401N16.2, LEPROTL1, B3GLCT, PAX4, DGKB, PHACTR1, DPH3, DYNLT2B

Transcription factor: ZNF182 (zinc finger protein 182)
